nuclear pore inner ring
Rattus norvegicus, Gene Ontology annotations

A subcomplex of the nuclear pore complex (NPC) that forms the inner rings of the core scaffold, a lattice-like structure that gives the NPC its shape and strength. In S. cerevisiae, the two inner rings are each composed of Nup192p, Nup188p, Nup170p and Nup157p. In vertebrates, the two inner rings are each composed of Nup205, Nup188 and Nup155. Components are arranged in 8-fold symmetrical 'spokes' around the central transport channel. A single 'spoke', can be isolated and is sometimes referred to as the Nup170 complex.

Identifier: GO:0044611
Synonyms: Nup170 complex
Parent terms: is a nuclear protein-containing complex; part of nuclear pore
Aspect: cellular component
Evidence codes: IBA biological aspect of ancestor

Genes annotated directly (2):
- Nup188 (nucleoporin 188): part of, IBA
- Nup155 (nucleoporin 155): part of, IBA
